GO term: DNA repair
Species: Macaca mulatta
Database: Gene Ontology annotations
Description: The process of restoring DNA after damage. Genomes are subject to damage by chemical and physical agents in the environment (e.g. UV and ionizing radiations, chemical mutagens, fungal and bacterial toxins, etc.) and by free radicals or alkylating agents endogenously generated in metabolism. DNA is also damaged because of errors during its replication. A variety of different DNA repair pathways have been reported that include direct reversal, base excision repair, nucleotide excision repair, photoreactivation, bypass, double-strand break repair pathway, and mismatch repair pathway.
Identifier: GO:0006281
Parent terms: is a DNA metabolic process; is a DNA damage response
Child terms with annotated genes: single strand break repair (13); recombinational repair (104); DNA synthesis involved in DNA repair (16); base-excision repair (38); nucleotide-excision repair (50); pyrimidine dimer repair (1); mismatch repair (20); double-strand break repair (190); DNA alkylation repair (8); interstrand cross-link repair (33); mitochondrial DNA repair (5); DNA replication proofreading (3); UV-damage excision repair (10); protein-DNA covalent cross-linking repair (8)
Aspect: biological process
Evidence codes: IBA biological aspect of ancestor; IEA electronic annotation

Genes annotated directly: involved in, IEA (125):
- ITSN2 (intersectin 2)
- UPF1 (UPF1 RNA helicase and ATPase)
- RPS3 (ribosomal protein S3)
- DNTT (DNA nucleotidylexotransferase)
- POLI (DNA polymerase iota)
- NABP1 (nucleic acid binding protein 1)
- NABP2 (nucleic acid binding protein 2)
- ERCC1 (ERCC excision repair 1, endonuclease non-catalytic subunit)
- PARK7 (Parkinsonism associated deglycase)
- RFC1 (replication factor C subunit 1)
- KMT5B (lysine methyltransferase 5B)
- GTF2H2 (general transcription factor IIH subunit 2)
- A0A5F7ZTT7
- ADPRS (ADP-ribosylserine hydrolase)
- MUTYH (mutY DNA glycosylase)
- RAD51B (RAD51 paralog B)
- BRCA1 (BRCA1 DNA repair associated)
- RAD51C (RAD51 paralog C)
- F7DM39
- SMARCA5 (SWI/SNF related, matrix associated, actin dependent regulator of chromatin, subfamily a, member 5)
- NSMCE1 (NSE1 homolog, SMC5-SMC6 complex component)
- NEIL3 (nei like DNA glycosylase 3)
- FANCM (FA complementation group M)
- APEX2 (apurinic/apyrimidinic endodeoxyribonuclease 2)
- MSH3 (mutS homolog 3)
- A0A5F7ZUD2
- BRCA2 (BRCA2 DNA repair associated)
- INTS3 (integrator complex subunit 3)
- ATM (ATM serine/threonine kinase)
- ERCC6 (ERCC excision repair 6, chromatin remodeling factor)
- TRIM28 (tripartite motif containing 28)
- FMR1 (Fragile X messenger ribonucleoprotein 1)
- TREX1 (three prime repair exonuclease 1)
- RECQL5 (RecQ like helicase 5)
- CENPX (centromere protein X)
- NPM1 (nucleophosmin 1)
- DDB2 (damage specific DNA binding protein 2)
- XPA (XPA, DNA damage recognition and repair factor)
- ZBTB1 (zinc finger and BTB domain containing 1)
- RRM2B (ribonucleotide reductase regulatory TP53 inducible subunit M2B)
- LIG3 (DNA ligase 3)
- APEX1 (apurinic/apyrimidinic endodeoxyribonuclease 1)
- RBBP8 (RB binding protein 8, endonuclease)
- RAD52 (RAD52 homolog, DNA repair protein)
- REXO4 (REX4 homolog, 3'-5' exonuclease)
- ALKBH2 (alkB homolog 2, alpha-ketoglutarate dependent dioxygenase)
- NBN (nibrin)
- RPA2 (replication protein A2)
- OGG1 (8-oxoguanine DNA glycosylase)
- EME2 (essential meiotic structure-specific endonuclease subunit 2)
- PNKP (polynucleotide kinase 3'-phosphatase)
- PSME4 (proteasome activator subunit 4)
- BRCC3 (BRCA1/BRCA2-containing complex subunit 3)
- POLK (DNA polymerase kappa)
- UVRAG (UV radiation resistance associated)
- MBD4 (methyl-CpG binding domain 4, DNA glycosylase)
- FBH1 (F-box DNA helicase 1)
- PRKDC (protein kinase, DNA-activated, catalytic subunit)
- BLM (BLM RecQ like helicase)
- APLF (aprataxin and PNKP like factor)
- RPA1 (replication protein A1)
- BRIP1 (BRCA1 interacting helicase 1)
- FAN1 (FANCD2 and FANCI associated nuclease 1)
- XRCC2 (X-ray repair cross complementing 2)
- MACROH2A1 (macroH2A.1 histone)
- DCLRE1A (DNA cross-link repair 1A)
- DMAP1 (DNA methyltransferase 1 associated protein 1)
- MUS81 (MUS81 structure-specific endonuclease subunit)
- HPF1 (histone PARylation factor 1)
- POLM (DNA polymerase mu)
- HUS1 (HUS1 checkpoint clamp component)
- NOP53 (NOP53 ribosome biogenesis factor)
- ERCC4 (ERCC excision repair 4, endonuclease catalytic subunit)
- BACH1 (BTB domain and CNC homolog 1)
- REV3L (REV3 like, DNA directed polymerase zeta catalytic subunit)
- WRNIP1 (WRN helicase interacting protein 1)
- FANCD2 (FA complementation group D2)
- PARP1 (poly(ADP-ribose) polymerase 1)
- RRM1 (ribonucleotide reductase catalytic subunit M1)
- POLH (DNA polymerase eta)
- NEIL1 (nei like DNA glycosylase 1)
- CHD1L (chromodomain helicase DNA binding protein 1 like)
- PARP3 (poly(ADP-ribose) polymerase family member 3)
- EXO1 (exonuclease 1)
- MSH2 (mutS homolog 2)
- KMT5C (lysine methyltransferase 5C)
- UIMC1 (ubiquitin interaction motif containing 1)
- NEIL2 (nei like DNA glycosylase 2)
- ERCC3 (ERCC excision repair 3, TFIIH core complex helicase subunit)
- POLL (DNA polymerase lambda)
- MSH6 (mutS homolog 6)
- SLX1A (structure-specific endonuclease subunit SLX1A)
- POLB (DNA polymerase beta)
- LIG4 (DNA ligase 4)
- REV1 (REV1 DNA directed polymerase)
- HMCES (5-hydroxymethylcytosine binding, ES cell specific)
- PIF1 (PIF1 5'-to-3' DNA helicase)
- HINFP (histone H4 transcription factor)
- EID3 (EP300 interacting inhibitor of differentiation 3)
- NTHL1 (nth like DNA glycosylase 1)
- SPRTN (SprT-like N-terminal domain)
- XRCC3 (X-ray repair cross complementing 3)
- RAD51D (RAD51 paralog D)
- SLX4 (SLX4 structure-specific endonuclease subunit)
- EEPD1 (endonuclease/exonuclease/phosphatase family domain containing 1)
- WRN (WRN RecQ like helicase)
- XRCC5 (X-ray repair cross complementing 5)
- ALKBH1 (alkB homolog 1, histone H2A dioxygenase)
- ATR (ATR serine/threonine kinase)
- UBE2T (ubiquitin conjugating enzyme E2 T)
- POLE (DNA polymerase epsilon, catalytic subunit)
- LIG1 (DNA ligase 1)
- FANCI (FA complementation group I)
- RRM2 (ribonucleotide reductase regulatory subunit M2)
- RECQL (RecQ like helicase)
- RAD50 (RAD50 double strand break repair protein)
- RPA3 (replication protein A3)
- RTEL1 (regulator of telomere elongation helicase 1)
- RAD51 (RAD51 recombinase)
- LOC716070
- UNG (uracil DNA glycosylase)
- KIF22 (kinesin family member 22)
- PARP2 (poly(ADP-ribose) polymerase 2)
- EME1 (essential meiotic structure-specific endonuclease 1)
- ZNF668 (zinc finger protein 668)

Genes annotated directly: involved in, IBA (22):
ATRIP, BARD1, EP400, ERCC6L, FEN1, HLTF, MAD2L2, MNAT1, RAD1, RFC2, RFC4, RFC5, RMI2, RNF4, SMARCAL1, TIMELESS, TOP3A, TOP3B, TTF2, UBE2U, USP45, WDHD1

Genes annotated directly: involved in, IEA; IBA (7):
- MGMT (O-6-methylguanine-DNA methyltransferase)
- INIP (INTS3 and NABP interacting protein)
- USP3 (ubiquitin specific peptidase 3)
- RAD9A (RAD9 checkpoint clamp component A)
- NSMCE4A (NSE4 homolog A, SMC5-SMC6 complex component)
- RAD17 (RAD17 checkpoint clamp loader component)
- INO80 (INO80 complex ATPase subunit)

Genes annotated directly: involved in, IBA; IEA (12):
A0A1D5QVW9 ALKBH3 DOT1L FANCL PWWP3A RAD18 RAD9B RFC3 TDP1 UBE2A UBE2B ZRANB3

Further genes annotated to more specific terms (196):
TONSL, CDC45, ERCC5, OTUD4, FIGNL1, RHNO1, SETD2, RBX1, PRPF19, POLD4, ZMYND8, RAD54B, CSNK2A1, SIRT1, CNOT12, NEURL4, AP5S1, RMI1, DCLRE1B, RFWD3, FANCG, TNP1, TP53BP1, RAD23B, RNF168,
HMGA2, MGME1, FANCA, RAD21, PALB2, PAXX, MSH4, SPIDR, GCNA, NUCKS1, UBE2V2, SPO11, GEN1, SETX, ACTR5, PARP9, DDB1, ZSWIM7, BABAM1, POLR2I, TOPBP1, EXD2, HSF2BP, SMC6, SCML1,
SYCP1, FANCF, MEIOC, USP9X, RNF138, FTO, TP53, PRIMPOL, CUL4B, HTATSF1, EPC1, PLK1, POLQ, HUWE1, DTX3L, HELLS, MCM3, MCM9, LMNA, MBTD1, KDM2A, EXO5, F6YRS3, YY1, PMS2,
ASTE1, RNF169, FAM111A, CYREN, F6WB02, ELOF1, BEND2, SMARCAD1, CDKN2D, FANCE, HELQ, NSMCE2, CHD4, RAD21L1, XRCC4, POLN, ERCC6L2, XPC, BIVM, MLH3, GTF2H3, MCM5, VCP, A0A5F8ANS3, SETMAR,
CDCA5, TDP2, ZGRF1, BRME1, MEIOB, RAD54L, USP30, FAM111B, PSMD14, FIRRM, MCM4, POLD3, REC8, POLA1, ANKLE1, LOC114669758, CETN2, XNDC1, RAD23A, MRE11, SMCHD1, ERCC2, SMUG1, GINS4, EYA1,
CHEK2, LOC719262, ABRAXAS1, DCLRE1C, BRD9, SWSAP1, MCMDC2, SPATA22, PPP4C, XRCC6, ZFYVE26, AUNIP, USP7, NIPBL, PMS1, DDX1, HROB, MCM7, SAMHD1, SIRT6, EYA3, LOC100427418, POLG, UVSSA, RAD51AP1,
RNASEH2A, COMMD1, VCPIP1, USP47, NHEJ1, MSH5, F7AVA3, FANCB, GGN, KAT5, MCM6, FAAP100, XRCC1, FAAP24, SMC5, XAB2, MCM8, ERCC8, ASCC3, BABAM2, MLH1, SEM1, RNF8, ZBTB7A, FANCC,
AP5Z1, APTX, WHR1, MMS22L, TDG, GTF2H4, SFR1, GTF2H5, CDC7, MPG, GTF2H1, ACTR8, MCM2, C7H14orf39, KIR2DS4, CSNK2A2, GINS2, SLC25A16, MTA1, A0A1I7Q488, PCNA
